Organism: Homo sapiens
Source: miEAA, NPInter mature

microRNAs (114):
- hsa-miR-576-3p
- hsa-miR-380-3p
- hsa-miR-892a
- hsa-miR-302b-3p
- hsa-miR-33a-3p
- hsa-miR-3190-5p
- hsa-miR-23b-3p
- hsa-miR-26a-2-3p
- hsa-miR-4295
- hsa-miR-449b-3p
- hsa-miR-96-5p
- hsa-miR-367-3p
- hsa-miR-548c-3p
- hsa-miR-92a-1-5p
- hsa-miR-520e-3p
- hsa-miR-103a-2-5p
- hsa-miR-107
- hsa-miR-93-3p
- hsa-miR-143-3p
- hsa-miR-556-3p
- hsa-miR-613
- hsa-miR-3201
- hsa-miR-496
- hsa-miR-152-3p
- hsa-miR-644a
- hsa-miR-124-3p
- hsa-miR-588
- hsa-miR-595
- hsa-miR-493-3p
- hsa-miR-374b-3p
- hsa-miR-182-3p
- hsa-miR-338-3p
- hsa-miR-587
- hsa-miR-6504-3p
- hsa-miR-300
- hsa-miR-4318
- hsa-miR-302e
- hsa-miR-301a-3p
- hsa-miR-526b-3p
- hsa-miR-379-3p
- hsa-miR-570-3p
- hsa-miR-25-3p
- hsa-miR-361-3p
- hsa-miR-18a-3p
- hsa-miR-183-3p
- hsa-miR-373-3p
- hsa-miR-7-2-3p
- hsa-miR-130b-3p
- hsa-miR-2053
- hsa-miR-384
- hsa-miR-424-3p
- hsa-miR-33b-3p
- hsa-miR-519d-3p
- hsa-miR-26a-1-3p
- hsa-miR-410-3p
- hsa-miR-4310
- hsa-miR-600
- hsa-miR-96-3p
- hsa-miR-3064-3p
- hsa-miR-23a-3p
- hsa-miR-148b-3p
- hsa-miR-3123
- hsa-miR-454-3p
- hsa-miR-520b-3p
- hsa-miR-4312
- hsa-miR-144-3p
- hsa-miR-6088
- hsa-miR-202-3p
- hsa-miR-3163
- hsa-miR-574-3p
- hsa-miR-607
- hsa-miR-548x-3p
- hsa-miR-363-5p
- hsa-miR-92b-3p
- hsa-miR-302d-3p
- hsa-miR-372-3p
- hsa-miR-24-2-5p
- hsa-miR-138-1-3p
- hsa-miR-466
- hsa-miR-3120-3p
- hsa-miR-153-3p
- hsa-miR-381-3p
- hsa-miR-126-3p
- hsa-miR-18b-5p
- hsa-miR-656-3p
- hsa-miR-571
- hsa-miR-302a-3p
- hsa-miR-4770
- hsa-miR-106b-3p
- hsa-miR-744-3p
- hsa-miR-486-3p
- hsa-miR-106a-3p
- hsa-miR-520d-5p
- hsa-miR-190a-5p
- hsa-miR-548l
- hsa-miR-491-3p
- hsa-miR-190b-5p
- hsa-miR-130a-3p
- hsa-miR-301b-3p
- hsa-miR-3200-3p
- hsa-miR-3666
- hsa-miR-181d-5p
- hsa-miR-214-5p
- hsa-miR-20b-3p
- hsa-miR-31-5p
- hsa-miR-34c-3p
- hsa-miR-1271-3p
- hsa-miR-520a-5p
- hsa-miR-548n
- hsa-miR-449a
- hsa-miR-1262
- hsa-miR-548d-3p
- hsa-miR-520c-3p
- hsa-miR-148a-3p

microRNA set: DMXL1
